# Paroxysmal Ventricular Fibrillation

Organism: Homo sapiens
Source: Rat Genome Database disease ontology annotations
Evidence codes: EXP inferred from experiment; IAGP association of genotype and phenotype; IEP expression pattern

Genes annotated directly (9):
- CACNB2 (calcium voltage-gated channel auxiliary subunit beta 2): IAGP from ClinVar PMID:20817017
- DPP6 (dipeptidyl peptidase like 6): EXP from CTD; IEP PMID:19285295
- DSP (desmoplakin): IAGP from ClinVar PMID:25741868; IAGP from ClinVar PMID:28492532
- KCNH2 (potassium voltage-gated channel subfamily H member 2): IAGP from ClinVar PMID:25741868
- LMNA (lamin A/C): IAGP from ClinVar PMID:23703017
- MYH7 (myosin heavy chain 7): IAGP from ClinVar PMID:18414213
- RYR2 (ryanodine receptor 2): IAGP from ClinVar PMID:25741868
- SCN5A (sodium voltage-gated channel alpha subunit 5): EXP from CTD; IAGP from ClinVar PMID:12354768; IAGP from ClinVar PMID:18752142
- SNTA1 (syntrophin alpha 1): IAGP from ClinVar PMID:28492532

Identifier: DOID:9004416
Synonyms: Idiopathic ventricular fibrillation; Paroxysmal familial ventricular fibrillation
Parent terms: is a Ventricular Fibrillation
Child terms with annotated genes: Ventricular Fibrillation, Paroxysmal Familial, 2 (1); Ventricular Fibrillation, Paroxysmal Familial, 1 (2)
